RISPERIDONE
Homo sapiens, Probes & Drugs

Targets (67):
- ACHE (acetylcholinesterase (Yt blood group)): biochemical pActivity 4.91
- ADRA1A (adrenoceptor alpha 1A): antagonist; biochemical pActivity 8.55; cellular pActivity 7.53
- ADRA1B (adrenoceptor alpha 1B): antagonist; biochemical pActivity 7.9
- ADRA1D (adrenoceptor alpha 1D): biochemical pActivity 9.0
- ADRA2A (adrenoceptor alpha 2A): antagonist; biochemical pActivity 7.3; cellular pActivity 8.01
- ADRA2B (adrenoceptor alpha 2B): biochemical pActivity 8.43
- ADRA2C (adrenoceptor alpha 2C): antagonist; biochemical pActivity 8.0; cellular pActivity 8.44
- ADRB1 (adrenoceptor beta 1): biochemical pActivity 5.3
- ADRB2 (adrenoceptor beta 2): biochemical pActivity 4.72
- ALB (albumin): biochemical pActivity 4.36
- ARRB1 (arrestin beta 1): biochemical pActivity 6.0
- CACNA1C (calcium voltage-gated channel subunit alpha1 C): biochemical pActivity 5.3; cellular pActivity 4.14
- CACNA1D (calcium voltage-gated channel subunit alpha1 D): cellular pActivity 4.47
- CACNA1F (calcium voltage-gated channel subunit alpha1 F): cellular pActivity 4.47
- CACNA1S (calcium voltage-gated channel subunit alpha1 S): cellular pActivity 4.47
- CCK (cholecystokinin): biochemical pActivity 6.0
- CCKBR (cholecystokinin B receptor): biochemical pActivity 6.0
- CHRM1 (cholinergic receptor muscarinic 1): biochemical pActivity 5.55; cellular pActivity 4.64
- CHRM2 (cholinergic receptor muscarinic 2): biochemical pActivity 5.43
- CHRM3 (cholinergic receptor muscarinic 3): biochemical pActivity 5.2
- CHRM4 (cholinergic receptor muscarinic 4): biochemical pActivity 5.54
- CHRM5 (cholinergic receptor muscarinic 5): biochemical pActivity 5.2
- CYP2C19 (cytochrome P450 family 2 subfamily C member 19): biochemical pActivity 5.8
- CYP2D6 (cytochrome P450 family 2 subfamily D member 6 (gene/pseudogene)): biochemical pActivity 5.3; cellular pActivity 5.28
- CYSLTR1 (cysteinyl leukotriene receptor 1): biochemical pActivity 6.0
- DRD1 (dopamine receptor D1): antagonist; biochemical pActivity 6.54; cellular pActivity 6.32
- DRD2 (dopamine receptor D2): antagonist; biochemical pActivity 9.36; cellular pActivity 8.2
- DRD3 (dopamine receptor D3): antagonist; biochemical pActivity 7.0; cellular pActivity 8.05
- DRD4 (dopamine receptor D4): biochemical pActivity 7.8; cellular pActivity 8.15
- DRD5 (dopamine receptor D5): biochemical pActivity 6.0
- GABRA1 (gamma-aminobutyric acid type A receptor subunit alpha1): biochemical pActivity 6.0
- GLRA1 (glycine receptor alpha 1): cellular pActivity 6.5
- H1-0 (H1.0 linker histone): biochemical pActivity 7.85
- HRH1 (histamine receptor H1): antagonist; biochemical pActivity 7.7; cellular pActivity 8.07
- HRH2 (histamine receptor H2): biochemical pActivity 7.34; cellular pActivity 5.84
- HRH3 (histamine receptor H3): biochemical pActivity 5.31
- HTR1A (5-hydroxytryptamine receptor 1A): antagonist; biochemical pActivity 6.45; cellular pActivity 5.93
- HTR1B (5-hydroxytryptamine receptor 1B): antagonist; biochemical pActivity 6.95
- HTR1D (5-hydroxytryptamine receptor 1D): antagonist; biochemical pActivity 7.9
- HTR1E (5-hydroxytryptamine receptor 1E): antagonist; biochemical pActivity 5.9
- HTR1F (5-hydroxytryptamine receptor 1F): biochemical pActivity 6.47
- HTR2A (5-hydroxytryptamine receptor 2A): inverse agonist, antagonist; biochemical pActivity 9.65; cellular pActivity 9.15; drug target
- HTR2B (5-hydroxytryptamine receptor 2B): biochemical pActivity 7.35; cellular pActivity 7.67
- HTR2C (5-hydroxytryptamine receptor 2C): inverse agonist, antagonist; biochemical pActivity 7.55; cellular pActivity 7.86
- HTR3A (5-hydroxytryptamine receptor 3A): biochemical pActivity 5.3
- HTR5A (5-hydroxytryptamine receptor 5A): biochemical pActivity 6.0
- HTR6 (5-hydroxytryptamine receptor 6): inverse agonist, antagonist; biochemical pActivity 5.6; cellular pActivity 5.96
- HTR7 (5-hydroxytryptamine receptor 7): inverse agonist, antagonist; biochemical pActivity 8.5; cellular pActivity 9.2
- KCNH2 (potassium voltage-gated channel subfamily H member 2): biochemical pActivity 6.35; cellular pActivity 6.24
- NCF1 (neutrophil cytosolic factor 1): biochemical pActivity 7.72
- NTS (neurotensin): biochemical pActivity 6.0
- OPRD1 (opioid receptor delta 1): biochemical pActivity 6.0
- OPRK1 (opioid receptor kappa 1): biochemical pActivity 6.0
- OPRM1 (opioid receptor mu 1): biochemical pActivity 6.0
- PMP22 (peripheral myelin protein 22): biochemical pActivity 4.12
- SCN10A (sodium voltage-gated channel alpha subunit 10): biochemical pActivity 5.41
- SCN5A (sodium voltage-gated channel alpha subunit 5): cellular pActivity 4.62
- SIGMAR1 (sigma receptor chaperone 1): biochemical pActivity 5.37
- SLC18A2 (solute carrier family 18 member A2): biochemical pActivity 6.5
- SLC22A2 (solute carrier family 22 member 2): cellular pActivity 4.96
- SLC47A1 (solute carrier family 47 member 1): cellular pActivity 5.8
- SLC6A2 (solute carrier family 6 member 2): biochemical pActivity 4.67
- SLC6A3 (solute carrier family 6 member 3): biochemical pActivity 4.72
- SLC6A4 (solute carrier family 6 member 4): biochemical pActivity 5.59
- TAC1 (tachykinin precursor 1): biochemical pActivity 6.0
- TBXA2R (thromboxane A2 receptor): biochemical pActivity 6.0
- TSHR (thyroid stimulating hormone receptor): biochemical pActivity 5.1
